Organism: Homo sapiens
Source: Harmonizome dataset GO Molecular Function Annotations 2023
Set type: molecular function
Association: gene-molecular function associations from curated gene annotations
Measurement: association by literature curation

Genes (10):
GABRG3, GABRA3, GABRA6, GABRA1, GABRA2, GABRA4, GABRA5, GABRE, GABRG2, GABRG1

Set: benzodiazepine receptor activity
Combining with benzodiazepines, a class of drugs with hypnotic, anxiolytic, anticonvulsive, amnestic and myorelaxant properties, to initiate a change in cell activity. (Gene Ontology, GO_0008503)
Link: http://amigo.geneontology.org/amigo/term/GO:0008503
